# KDM2A (lysine demethylase 2A)

Organism: Homo sapiens
Source: ChEA3 tissue library, circulatory
Content: genes co-expressed with the factor in samples of this tissue

Co-expressed genes (300):
CRAMP1, BAZ2A, MAML1, PRRC2B, SRCAP, ZNF609, PHF8, CREBBP, SRRM2, ARHGAP17, KMT2D, DENND4B, KMT2B, BRPF3, FAM193A, EP300, ZNF618, RCOR1, PRRC2A, LATS2, WWC3, CBL, ATXN1L, PTPN23, CDC42BPB,
YLPM1, CASC3, AC255361.1, MLXIP, TRIM25, GTPBP1, ANKHD1-EIF4EBP3, GLI3, CCDC88C, EP400, ATN1, RERE, ADAR, ASAP1, LAMB1, IFI16, ZCCHC14, WASF2, CIC, RAPGEF1, FBXL7, LARP1, SAP130, ATXN2L, NEK9,
MTSS2, DCAF12L1, STX16, PROSER1, SETD1B, SMARCA4, SEC14L1, SOX7, MAU2, ARHGAP23, FBRS, MED1, GMPR, RIPOR1, BRD2, POM121, TRIM44, GATA2, PAK2, HIP1, MYD88, PRR12, NOTCH1, FGD5, CLCN6,
ELF4, RNF111, IP6K1, MEF2D, ZSWIM8, MED12, SLC5A4, EIF4G2, ZCCHC2, ILRUN, FAM120A, TMEM123, SKI, MTMR10, TRRAP, PBX2, LUZP1, SETD1A, VWF, FLI1, ANKS1A, PHF2, RFX7, DAB2IP, DOCK6,
PRKD2, ABCC1, ARID1A, GABRR2, RPS6KA2, PEAR1, REPIN1, PML, HLA-K, NRROS, APP, COL18A1, F2R, ZC3H7A, GPATCH8, SLC23A2, ZNF592, ERAP1, RNF44, UBAP2L, MLLT6, RPRD2, CLEC9A, TLE3, MSL1,
SELENON, MBD6, RP11-384K6.6, UBN1, TET3, MAP2, BRD3, NOMO3, SRP68, ZNF318, PHACTR4, DCAF7, GLYR1, PARP10, HSPG2, TAP2, ACIN1, TECPR2, PLAGL2, HOXA9, JCAD, ACR, TSC2, KDM3B, SMG7,
USP44, N4BP1, MAML3, TRPM1, DDX60L, RANBP10, SOX13, RGS12, SEC24B, ATF7, SCAF4, BEND7, ZNF532, ZMYND8, CTNND1, GTF2I, CHD4, ZNF496, ADD1, PRDM10, UPF1, OAS3, TVP23C-CDRT4, HNRNPUL1, CTDSP2,
MERTK, NCOA6, LGALS9, SMCR8, CMIP, POLR2A, REC8, IFIH1, VGLL4, ASH2L, MYRIP, SCRN1, PHF12, ZNF608, CHERP, CICP16, ZNF664, DTX3L, SF1, SPNS2, CTBP2, ZSWIM4, EIF4G1, SNX19P2, HLA-E,
ZMIZ1, POM121C, GOLGA1, AP3D1, PTBP1, CPSF7, STRN4, SETD5, ZNF512B, AKAP17A, CRYBG1, ZC3H7B, STAT5B, HHEX, EIF4BP7, NHSL2, DOT1L, ANGEL1, HSF5, NCOR2, KHSRP, LAP3, CNOT3, TLE1P1, TRIM14,
TECTA, OAS2, GIT1, CTTNBP2NL, EPAS1, LRCH4, TUBGCP3, ZBED3, ECE1, PLCG1, ELK3, MANSC1, CSNK1D, CHD3, CNNM3, CEACAM20, MEX3A, MDK, RBBP6, SQSTM1, GPR75, PCBP1, TBC1D10B, DDX60, NSD1,
HOXA7, PUM2, RP11-60C6.5, LDLRAD3, ARHGAP31, TOP1, KDM4B, EGFL7, CSRNP2, NID1, OSBP, NR2F2, HDAC7, PARP9, ZBTB40, ODAD2, ARMCX4, CCDC97, TSPAN14, SYNJ1, UBQLN4, ERG, PRMT2IP, CYP1A1, HELZ2,
SCARA3, CCNB3, OAS1, ZKSCAN1, RPSAP53, MX1, PNMA1, TNRC18, PPP1R10, USP18, RALGAPA2, CDC42EP1, LLNLR-304A6.2, USP36, WWTR1, HERC6, BAG6, EPN2, MTA1, HCFC1, ATP2B3, CANX, FCHSD2, RIGI, TRIM22
